Organism: Homo sapiens
Source: Rat Genome Database disease ontology annotations
Evidence codes: IAGP association of genotype and phenotype

Genes annotated directly (1):
- HNF1A (HNF1 homeobox A): IAGP from ClinVar PMID:25741868

Disease: Colic
A clinical syndrome with intermittent abdominal pain characterized by sudden onset and cessation that is commonly seen in infants. It is usually associated with obstruction of the INTESTINES; of the CYSTIC DUCT; or of the URINARY TRACT.
Identifier: DOID:9002677
Synonyms: Abdominal Cramp; Abdominal Cramps; Infantile Colic
Parent terms: is a Infant, Newborn, Diseases
